# glutathione-disulfide reductase (NADPH) activity

Organism: Xenopus tropicalis
Source: Gene Ontology annotations
Aspect: molecular function
Evidence codes: IBA biological aspect of ancestor; IEA electronic annotation

Catalysis of the reaction: 2 glutathione + NADP+ = glutathione disulfide + NADPH + H+.

Genes annotated directly (4):
- txnrd1 (thioredoxin reductase 1): enables, IBA
- txnrd2 (thioredoxin reductase 2): enables, IBA
- gsr (glutathione reductase): enables, IEA; IBA
- txnrd3 (thioredoxin reductase 3): enables, IBA

Identifier: GO:0004362
Synonyms: glutathione reductase activity; glutathione-disulfide reductase (NADP) activity; glutathione-disulfide reductase activity; glutathione-disulphide reductase activity
Parent terms: is a glutathione disulfide oxidoreductase activity; is a antioxidant activity; is a oxidoreductase activity, acting on a sulfur group of donors, NAD(P) as acceptor
